Gene set: lung adenocarcinoma
Species: Homo sapiens
Database: Harmonizome dataset GWASdb SNP-Disease Associations
Description: A non-small cell lung carcinoma that derives_from epithelial cells of glandular origin. (Human Disease Ontology, DOID_3910)
Link: http://jjwanglab.org/gwasdb/gwasdb2/gwasdb2/go_trait/DOID:3910
Set type: disease
Association: gene-disease associations by manual GWAS curation
Measurement: genetic association by data aggregation from genome-wide association and other genetic association studies

Genes (167):
CHRNA3 HYKK TERT CHRNB4 IREB2 TP63 APOM CLPTM1L BPTF MSH5 TSBP1 C2 BTNL2 POLR1H HCG18 HLA-DQA1 CFB WHR1 PPP1R18 RNF39 HCG9 ABCF1 TCF19 TNXB MUCL3
CHRNA5 NOTCH4 POLR1HASP LDB2 TRIM31 LOC100129636 FAM13A ZNRF3 ADAMTS7 PRRC2A C6orf15 GPANK1 SEC63 OR12D3 FLOT1 VLDLR M6PR PHC1 VARS2 EML1 KCNJ3 TLE2 CDH2 SKIC2 PDCD6
UBR1 LOC100507424 FKBP11 MEOX2 CARMIL1 PGBD1 DPF3 ZFP57 LRMDA PRR16 KLRG1 EGFL8 C5 PSORS1C1 SH3PXD2B TGM5 PTPRD HSP90B1 CNTN5 DDX39B CHODL HPSE2 KCNE1 CAMKMT SLC13A5
STN1 PLEKHG4B MYH9 SLC17A1 SRD5A2 CLPB SRD5A3 TMCO6 PRC1 EHMT2 JAML CA10 SUN5 SGMS1 CAPN12 ZBTB16 MEMO1 MORF4L1 LINGO2 PCDH17 COL19A1 LOC100506985 FARP1 BCL11B TP53BP1
GLDN JADE2 EBF3 SEMA6D WNK1 NUCB2 AGBL4 ULK2 PPARA PSD3 TENM2 SETBP1 TAF9 LOC644662 MRPL54 LOC285692 SGCZ ACTN4 ALDH7A1 NELFE EIF3K RYR1 ZNF229 LBH AMPD3
IP6K2 SFTPB MS4A2 GPR158 PSMA4 ELF3 ROBO2 HCG27 CTNNA2 LRRC4C CNTN4 TBC1D8 KMT2E BAZ1A SORBS3 MCHR2 BSN REM1 EFR3A ARK2C FMN1 MIR3135B ATP8A2 ROR1 PCDHA9
CSMD1 RASGRP3 LINC00473 SCAF11 TGFB2 SECISBP2L HS3ST4 ZNF287 SH2D4B PDGFB ITPR3 KLHL31 SPACA1 SPRED1 WWOX NELL1 TSPAN33
